Organism: Drosophila melanogaster
Source: Gene Ontology annotations
Aspect: molecular function
Evidence codes: IBA biological aspect of ancestor; IDA direct assay; ISS sequence or structural similarity

Genes annotated directly (5):
- CG33934 (uncharacterized protein): enables, IBA
- CG7309 (uncharacterized protein): enables, IBA
- Indy (I'm not dead yet): enables, IDA PMID:12186628; IDA PMID:12391301; IBA
- Indy-2 (I'm not dead yet 2): enables, IBA; ISS PMID:11118146
- sea (scheggia): enables, IDA PMID:18515854

GO term: citrate transmembrane transporter activity
Enables the transfer of citrate, 2-hydroxy-1,2,3-propanetricarboxylate, from one side of a membrane to the other.
Identifier: GO:0015137
Parent terms: is a tricarboxylic acid transmembrane transporter activity
Child terms with annotated genes: citrate secondary active transmembrane transporter activity (1)
